ZNF428 (zinc finger protein 428)
Homo sapiens, ChEA3 tissue library, prostate

Content: genes co-expressed with the factor in samples of this tissue

Co-expressed genes (300):
HMGB1P1, EMILIN3, DNASE2, ANKRD19P, RP11-10G12.2, RP11-542C16.2, YWHAEP1, RPL5P9, RPL13AP6, RP11-434D2.9, MIEN1, CTC-260F20.3, CTC-484M2.1, CTU1, DHRS7B, RP4-785G19.2, RP11-130L8.3, BRICD5, DBIL5P, SUPT4H1, METRN, CCDC34, GAGE1, GS1-309P15.4, FUZ,
FIMP1, DND1, RP11-315D16.2, SRPK2P1, FIBP, MTND4P30, GP1BB, LIN7B, ST13P2, FAM133DP, DGCR6, CCDC107, RPL23AP57, CTD-2192J16.22, RPS8P10, RMND5B, FOXH1, P2RY11, RP11-734E19.1, RP11-983G14.3, THOC2, SMDT1, DEGS2, FRG1FP, MESD,
GINS2, TMEM223, STK16, SPDYE7P, RPSAP75, TIMM13, RP11-345J4.5, TM7SF2, RP11-290O12.1, PTGDR2, BRD7P2, ALKBH4, NR1I3, RP11-480O10.2, RP11-692M12.5, DALRD3, ALKBH7, RPL21P122, CTC-479C5.12, ZNF414, TBCAP3, RP11-234N17.1, FAM110A, RP11-90O23.1, AIPL1,
SIX3, COPS6, CTD-2090I13.3, DNAJC17, MGC2752, SLC39A4, SUN3, SLA2, CABP7, TRMT2A, ZNF257, JMJD8, KRTAP5-4, RPL12P27, CCL15, HMGN1P38, RPL12P12, SHC1P2, YBX1P1, NDUFS6, MRGBP, RPL13AP3, GCDH, SNRNP35, EIF5B,
B3GNT4, DGAT1, SH2D7, RPL5P24, RAB13, AC091492.2, MMAB, TREX2, DPP6, RSPH9, SLC13A1, RP11-48B14.1, IMP4, RPF2, GABBR2, MT3, AC008686.1, RP11-701I24.1, COA8, RAD9A, POLD4, RP11-54D18.4, MPV17L2, RP11-3B12.4, PSMD10P2,
GFER, PHKG1, SLC49A3, SLC4A1APP1, HOXC9, RP1-296G17.3, MGMT, LL0XNC01-131B10.2, TTC36, TIMM8B, HMGB1P5, RPL23AP38, RP11-691N7.6, GCC1, FOXP3, FDX2, BAIAP3, ZNF771, ST13P15, ANAPC7, ECE2, GPATCH1, TTLL2, NPM1P4, MXD3,
CWF19L2, PPP1R14D, CCDC74BP1, RP11-23E10.4, RPS26, C1orf35, SHCBP1L, GBP1P1, RP11-354K4.1, AL354828.1, CCDC174, POLR2L, CSTL1, TRAPPC5, TIMM22, ENOX2, HMGN1P37, RP11-24B13.2, AC111200.2, PPM1N, AC009950.1, TEKT3, RP11-93O17.2, PRMT7, PPP1R27,
SIL1, ZNF526, ARL14EP, HAUS5, OR7E14P, PIGM, RPL13, RP11-36C20.1, BCL7A, RNASEK-C17orf49, ANKRD16, NTMT1, SLC60A2P1, C17orf67, RP11-820K3.2, SRP72P1, KNOP1P4, TYW2, QTGAL, CRLF2, SLC25A48, LIPT2, FAM221B, RPGRIP1, AD000671.6,
RPL5P12, NR2C2AP, RP11-113I24.1, CD72, TIMM50, RP5-928E24.4, NKPD1, NMT1, NENF, UQCC3, RPL13A, MMP24, DNAJB12, RPL12P42, SURF2, EPN3, MEA1, RP11-64B16.2, MNS1, BCDIN3D, PURA, IFT122, RPL36, ARHGAP19-SLIT1, DNAJC30,
ARID3A, ITFG2, HMGN1P14, POLR3K, MRPS11, GEMIN7, CHST5, NUFIP1P1, BNIP3P1, MIXL1, SNRNP48, FUT2BP, LSMEM2, CDX2, HDDC2, KLLN, EIF2S2P2, PTRH1, MYL10, LYPD4, RP11-66N5.2, RP11-356M20.2, FRG1CP, PIPSL, RP11-443I9.1,
FRG1EP, EXOSC9, RP11-628J14.1, SRL, RP11-1081M5.3, PHKG2, MTND6P4, VCX3B, FGF8, MARCHF9, AC129778.2, RPL12P13, USP27X, SYT14, ZNRD2, ZFPM1, ST13P3, HMGN2P3, PTMAP1, GGTA2P, DLEC1, RPSAP69, SLC5A2, HTATSF1P1, NDUFA3,
PECR, CMB9-22P13.1, OR8B6P, KB-1027C11.4, EEF1D, ING2, CENPK, RWDD4P2, AC004953.1, GAGE12E, CIMIP2A, HS3ST1, NPB, ESS2, POLR1G, SLC37A4, SMC3, GRM3, BOLA2, TRIM64, FAM78A, RP11-334E6.2, MED16, NAP1L6P, PPCDC
